carboxylic acid metabolic process
Candidozyma auris, Gene Ontology annotations

The chemical reactions and pathways involving carboxylic acids, any organic acid containing one or more carboxyl (COOH) groups or anions (COO-).

Identifier: GO:0019752
Synonyms: carboxylic acid metabolism
Parent terms: is a oxoacid metabolic process
Child terms with annotated genes: sulfur amino acid metabolic process (19); arginine metabolic process (12); icosanoid metabolic process (1); aromatic amino acid metabolic process (25); branched-chain amino acid metabolic process (13); monocarboxylic acid metabolic process (56); dicarboxylic acid metabolic process (22); carboxylic acid biosynthetic process (105); carboxylic acid catabolic process (26); uroporphyrinogen III metabolic process (1); tricarboxylic acid metabolic process (3); proteinogenic amino acid metabolic process (85); non-proteinogenic amino acid metabolic process (10)
Aspect: biological process
Evidence codes: IEA electronic annotation

Genes annotated directly: acts upstream of or within, IEA (17):
- B9J08_000015
- B9J08_000694
- B9J08_000764
- B9J08_001277
- B9J08_001591
- B9J08_002005
- B9J08_002863
- B9J08_003374
- B9J08_003466
- B9J08_003722
- CJI97_000022
- CJI97_001719
- CJI97_002196
- CJI97_002919
- CJI97_002920
- CJI97_003449
- CJI97_003796

Further genes annotated to more specific terms (177):
CJI97_001964, B9J08_003840, CJI97_003863, B9J08_001578, B9J08_000409, CJI97_004163, CJI97_003835, CJI97_005307, B9J08_001821, B9J08_002453, B9J08_003742, CJI97_002545, CJI97_002081, B9J08_002185, CJI97_002610, CJI97_005598, CJI97_001399, B9J08_003882, CJI97_004595, CJI97_005012, CJI97_001913, MET6, CJI97_000409, CJI97_000874, CJI97_003604,
CJI97_003811, CJI97_004834, B9J08_000613, CJI97_000379, CJI97_002521, B9J08_000989, B9J08_001422, B9J08_005539, CJI97_000999, B9J08_005210, CJI97_002332, CJI97_003946, CJI97_000274, B9J08_003514, CJI97_001807, CJI97_004715, CJI97_002482, CJI97_005608, CJI97_003178, CJI97_002401, CJI97_000624, CJI97_004671, CJI97_003954, CJI97_001309, CJI97_000788,
B9J08_004659, CJI97_004523, B9J08_000273, B9J08_004292, B9J08_003763, B9J08_004737, CJI97_001846, B9J08_005518, B9J08_005497, CJI97_005293, B9J08_003791, CJI97_000604, CJI97_002420, B9J08_003728, B9J08_001875, CJI97_005321, CJI97_003346, CJI97_000367, CJI97_004371, CJI97_001329, CJI97_003913, CJI97_001182, B9J08_001447, B9J08_005201, CJI97_000695,
B9J08_003999, CJI97_000484, CJI97_003721, CJI97_003017, CJI97_005329, CJI97_002402, CJI97_004354, B9J08_002375, B9J08_000055, CJI97_001157, B9J08_001296, B9J08_001756, B9J08_005225, B9J08_000820, CJI97_002321, CJI97_004770, B9J08_003625, CJI97_003705, B9J08_005123, CJI97_002269, CJI97_002308, B9J08_003205, B9J08_000058, CJI97_000687, B9J08_000800,
CJI97_003252, CJI97_002993, CJI97_005391, CJI97_003682, CJI97_002305, B9J08_003609, B9J08_004225, CJI97_001008, B9J08_005428, B9J08_002420, B9J08_003180, B9J08_003517, CJI97_003540, B9J08_002798, B9J08_002264, B9J08_003452, B9J08_001740, B9J08_000013, CJI97_003537, B9J08_000949, CJI97_000230, CJI97_005123, CJI97_001597, CJI97_003156, CJI97_001665,
B9J08_003628, CJI97_003514, CJI97_000465, B9J08_003271, CJI97_005313, CJI97_003857, CJI97_003446, CJI97_002682, CJI97_002791, CJI97_001038, CJI97_005579, CJI97_001216, B9J08_002708, CJI97_003855, CJI97_000809, CJI97_004219, B9J08_003252, B9J08_000484, B9J08_002303, CJI97_001533, B9J08_001207, B9J08_002043, B9J08_001741, B9J08_000755, B9J08_000740,
B9J08_004798, B9J08_000789, B9J08_003632, B9J08_004561, B9J08_001645, B9J08_005516, CJI97_000765, CJI97_000020, B9J08_003371, CJI97_001997, B9J08_002130, CJI97_003701, CJI97_004438, CJI97_004793, B9J08_005527, CJI97_000275, B9J08_002629, CJI97_003698, B9J08_000856, B9J08_002994, CJI97_002417, CJI97_002234, B9J08_001018, B9J08_002350, B9J08_001073,
CJI97_003816, B9J08_005231
